microRNA set: TM2D2
Species: Homo sapiens
Database: miEAA, NPInter mature

microRNAs (50):
- hsa-miR-106a-3p
- hsa-miR-106b-3p
- hsa-miR-130a-3p
- hsa-miR-130b-3p
- hsa-miR-141-3p
- hsa-miR-142-3p
- hsa-miR-143-3p
- hsa-miR-17-3p
- hsa-miR-181b-3p
- hsa-miR-19a-3p
- hsa-miR-19b-1-5p
- hsa-miR-20a-3p
- hsa-miR-20b-3p
- hsa-miR-21-3p
- hsa-miR-23a-3p
- hsa-miR-23b-3p
- hsa-miR-23c
- hsa-miR-28-3p
- hsa-miR-301a-3p
- hsa-miR-301b-3p
- hsa-miR-323a-3p
- hsa-miR-33a-3p
- hsa-miR-33b-3p
- hsa-miR-3681-3p
- hsa-miR-370-3p
- hsa-miR-378a-5p
- hsa-miR-378c
- hsa-miR-378h
- hsa-miR-410-3p
- hsa-miR-422a
- hsa-miR-4262
- hsa-miR-4282
- hsa-miR-4295
- hsa-miR-454-3p
- hsa-miR-4770
- hsa-miR-488-3p
- hsa-miR-518a-3p
- hsa-miR-519a-3p
- hsa-miR-519b-3p
- hsa-miR-519c-3p
- hsa-miR-519d-3p
- hsa-miR-526b-3p
- hsa-miR-527
- hsa-miR-590-3p
- hsa-miR-6088
- hsa-miR-665
- hsa-miR-6893-3p
- hsa-miR-708-3p
- hsa-miR-877-3p
- hsa-miR-93-3p
